Organism: Schizosaccharomyces pombe
Source: Gene Ontology annotations
Aspect: cellular component
Evidence codes: IBA biological aspect of ancestor; ISO sequence orthology

Genes annotated directly (3):
- brc1 (BRCT domain protein Brc1): part of, IBA
- mms1: part of, ISO
- mus7 (DNA repair protein Mus7/Mms22): part of, IBA

GO term: Cul8-RING ubiquitin ligase complex
A ubiquitin ligase complex in which a cullin from the Cul8 subfamily and a RING domain protein form the catalytic core. In S. cerevisiae, Mms1p acts as the adaptor protein and substrate specificity is conferred by any of a number of different proteins.
Identifier: GO:0035361
Parent terms: is a cullin-RING ubiquitin ligase complex
